Transcription factor: MYCN (MYCN proto-oncogene, bHLH transcription factor)
Organism: Homo sapiens
Source: UniBind robust binding sites (part 10 of 12)
Method: ChIP-seq peaks with a well-placed motif match, within 1000 bases of a transcription start site; from most of the collection's experiments

Genes with a site, most supported first, continued:
AC018695.6, MIR1910, RNU1-103P, AC018695.4, AC018695.8, ENSG00000279907, IRF8, MIR6774, AC092723.4, ENSG00000279604, LINC01082, ENSG00000268505, LINC02135, ENSG00000268754, LINC00917, FOXF1, AC009108.3, ENSG00000279142, AC009108.2, AC009154.1, LINC02188, LINC02189, AC093519.2, LINC02181, AC106745.1,
AC136285.2, ENSG00000280419, AC010531.7, ENSG00000131152, NR3C1P1, AC092720.1, LOC124903750, AC010536.3, LOC100129215, AC010536.2, MIR6775, SLC7A5-AS1, ENSG00000270385, AC134312.3, AC134312.4, LOC105371401, AC138512.1, IL17C, AC138028.6, MIR4722, AC138028.5, CDT1, PABPN1L, ENSG00000205018, ENSG00000261226,
AC135782.2, AC135782.3, LINC02138, AC137932.3, ANKRD11-AS3, LOC128462377, AC092120.1, ENSG00000287351, CMPK1P2, GAS8-AS1, PRDM7, TUBB8P7, ENSG00000290739, ENSG00000262920, RPH3AL-AS1, AC129507.3, ENSG00000263300, AC087392.3, ENSG00000262434, ENSG00000262133, LOC101927727, ENSG00000263017, MIR3183, ENSG00000275997, AC144836.1,
ENSG00000262777, TLCD2, ENSG00000262445, RTN4RL1-AS1, ENSG00000262402, AC090617.1, AC006435.3, ENSG00000280280, ENSG00000262953, SAMD11P1, AC005696.2, MIR6776, OR3A4P, OR3A5P, ENSG00000267129, OR1R1, OR3A3, TRPV1, RPL21P125, AC116914.1, ITGAE, ENSG00000263312, RNA5SP434, ENSG00000263219, ENSG00000261868,
SPNS3, AC127521.1, GGT6, ALOX15, AC091153.2, TM4SF5, ENSG00000280254, C17orf114, ENSG00000230201, GP1BA, AC004771.2, ENSG00000227495, SLC52A1, USP6, SCIMP, SMIM48, ENSG00000262961, LOC105371509, ENSG00000274114, ENSG00000290366, SLC13A5, XAF1, FBXO39, ENSG00000279296, ALOX12P2,
ALOX12, ENSG00000267047, MIR497, MIR195, ENSG00000267532, ASGR2, ENSG00000289977, RPL7AP64, ASGR1, ENSG00000279812, MIR324, AC003688.2, ENSG00000261915, ACAP1, TNK1, SPEM1, ENSG00000262880, SPEM2, SPEM3, ENSG00000286007, AC113189.3, SLC35G6, SNORD10, SOX15, ATP1B2,
RPL29P2, GUCY2D, ENSG00000279174, ALOX12B, MIR4314, MIR6883, AURKB, ARHGEF15, ENSG00000289984, LOC124903916, SPDYE4, PIK3R6, PIK3R5, PIK3R5-DT, LOC101928266, AC005695.3, GLP2R, GSG1L2, AC005291.2, MYH3, AC002347.1, TMEM238L, PIRT, ENSG00000284876, ENSG00000289964,
RNU6-1065P, SHISA6, AC005548.1, MIR744, MYOCD, ENSG00000280168, AC005277.1, LINC02093, AC005304.2, ENSG00000141028, AC005224.1, MIR4731, TEKT3, RN7SL792P, AC005703.4, TBC1D26, ENSG00000179277, AC015922.2, MIR1288, FTLP12, CCDC144A, ENSG00000266302, ENSG00000226478, ENSG00000290980, ENSG00000265853,
ENSG00000128438, ENSG00000290698, TNFRSF13B, ENSG00000260328, ACTG1P24, RPL13P12, LOC644909, ENSG00000230865, AC020558.6, ENSG00000273948, ENSG00000274836, RAI1-AS1, MIR33B, ENSG00000197815, RPS2P57, MYO15A, AC127537.1, MIR6778, ENSG00000275206, KRT16P4, ENSG00000227919, LGALS9C, TBC1D28, ENSG00000224126, AC107982.2,
ENSG00000235672, LOC124904114, SLC5A10, ENSG00000263045, ENSG00000262074, AC007952.3, LOC102724624, AC004448.5, ENSG00000227078, RPS2P46, LOC105371574, SLC47A1P1, ENSG00000263107, SLC47A2, ALDH3A1, ENSG00000225681, ENSG00000225014, ENSG00000291197, AC015818.8, ENSG00000230339, LOC100132977, ENSG00000235323, CDRT15L2, MEIS3P2, ENSG00000231258,
ENSG00000235546, ENSG00000227685, ENSG00000266364, ENSG00000226981, CCDC144NL, ENSG00000233098, ENSG00000265099, AC107926.1, ENSG00000266009, AC087393.2, RN7SL426P, RPL21P120, ENSG00000291022, ENSG00000264617, ENSG00000274748, KCNJ18, LOC100996792, FTLP13, LINC02002, ENSG00000178130, FLJ36000, ENSG00000266885, ENSG00000275480, RPS16P8, ENSG00000265453,
TBC1D3P5, LGALS9, ENSG00000290973, ENSG00000265041, ENSG00000266771, ENSG00000264689, ENSG00000263604, ENSG00000266786, PYY2, ENSG00000265060, PPY2P, LOC105371712, ENSG00000263788, AC061975.4, KRT18P55, TNFAIP1, IFT20, SEBOX, ENSG00000273171, VTN, ENSG00000279532, PIGS, ENSG00000265168, AC010761.4, MIR451B,
MIR451A, ENSG00000263709, LOC100421028, CRYBA1, RNU6-711P, AC104564.3, CORO6, AC104564.2, ENSG00000263370, AC104984.1, ENSG00000266120, AC011840.3, ENSG00000279431, TBC1D29P, AC011840.2, KRT17P3, LOC101927093, ENSG00000264943, ENSG00000279337, RPS17P3, ATAD5, TEFM, AC138207.1, AC138207.9, RNF135,
AC138207.4, ENSG00000264148, ENSG00000266865, LOC107984974, ENSG00000265798, EVI2A, RN7SL45P, MIR4724, RNU6ATAC7P, MIR4725, MIR365B, ENSG00000266448, SH3GL1P1, ENSG00000265574, ENSG00000280033, RHBDL3, ENSG00000287506, ENSG00000265794, ENSG00000263749, PSMD11, ENSG00000280245, ENSG00000266535, AC024614.4, ENSG00000279674, AC024610.2,
CCL13, ENSG00000225582, ENSG00000264174, RFFL, UNC45B, SLC35G3, SLFN5, AC022916.1, ENSG00000289211, AC022706.1, SLFN11, ENSG00000267648, SLFN12, ENSG00000267312, SLFN12L, TOMM20P2, ENSG00000267592, GAS2L2, CCL5, ENSG00000271013, CCL18, CCL3-AS1, AC243829.1, CCL3L3, TBC1D3I,
DHRS11, RPL18AP12, HNF1B, GPR179, AC006449.1, MIR4726, LOC105371762, ENSG00000279119, SPMAP1, FBXO47, ENSG00000265428, LRRC37A11P, ENSG00000266013, AC091178.2, ENSG00000280177, ARL5C, ENSG00000265460, ENSG00000214546, ERBB2, PGAP3, ENSG00000264663, CSF3, MED24, ENSG00000266208, ENSG00000264655,
RPL23AP75, TNS4, KRT24, KRT223P, KRT27, KRT28, ENSG00000264488, KRT10-AS1, KRT20, KRT23, KRTAP3-3, KRTAP3-2, KRTAP3-4P, KRTAP1-4, KRTAP1-3, KRTAP1-1, KRTAP2-3, KRTAP2-5P, KRTAP4-7, KRTAP4-8, KRTAP4-16, KRTAP4-9, KRTAP4-11, KRTAP4-12, KRTAP4-6,
KRTAP4-5, KRTAP4-3, KRTAP4-2, KRTAP4-1, ENSG00000251439, KRTAP9-1, ENSG00000248807, KRTAP9-2, KRTAP9-3, KRTAP9-8, KRTAP9-4, KRTAP9-9, KRTAP9-6, KRTAP9-10P, KRTAP17-1, ENSG00000108516, KRT33B, KRT41P, KRT37, KRT38, ENSG00000236473, KRT35, KRT36, AC019349.1, KRT19,
KRT14, KRT16, KRT17, KRT42P, RNA5SP442, RN7SL399P, AC125257.1, DNAJC7, C17orf113, HSPB9, RAB5C, ENSG00000267261, ENSG00000267658, STAT5A, ENSG00000289579, RNU7-97P, MIR5010, MIR6780A, VPS25, AOC2, AOC3, AOC4P, RNU6-287P, LINC00671, NBR2,
ENSG00000267681, TMEM106A, ENSG00000237888, MEOX1, CFAP97D1, FAM215A, PYY, LOC105371789, ATXN7L3-AS1, SLC4A1, AC003043.1, ENSG00000271222, DBF4B, FAM187A, ENSG00000289024, RNA5SP443, AC091132.2, MIR4315-1, ENSG00000280022, ENSG00000263503, SPPL2C, STH, MAPK8IP1P1, RPS2P47, AC068234.3,
OSBPL7, LRRC46, SP2, ENSG00000264920, AC018521.6, AC018521.2, AC004477.2, SNX11, MIR1203, RNU6-1152P, SKAP1, AC103702.1, HOXB-AS3, HOXB8, RPL9P28, PRAC1, HOXB13, LOC124900395, ENSG00000248895, LOC124904116, GIP, ENSG00000251550, B4GALNT2, ENSG00000240995, GNGT2,
PHOSPHO1, FLJ40194, AC091180.5, AC091180.3, MIR6165, NGFR-AS1, TAC4, AC027801.1, AC002401.3, AC002401.1, SGCA, AC015909.3, ENSG00000249838, TMEM92, ENSG00000279792, EPN3, AC021491.3, ANKRD40CL, MIR8059, RPS2P48, PCTP, ANKFN1, ENSG00000262408, MIR3614, AC004584.1,
ENSG00000280028, RNU7-134P, CCDC182, AC015845.2, ENSG00000264914, ENSG00000285930, ENSG00000229590, EPX, ENSG00000286788, ENSG00000266648, HSF5, SEPTIN4-AS1, SEPTIN4, RNU1-108P, MIR454, ENSG00000266537, ENSG00000265415, SMG8, TBC1D3P1, ENSG00000274378, ENSG00000280852, AC025048.1, SCARNA20, RPL32P32, H3P42,
KRT18P61, ENSG00000254114, AC005856.1, AC005746.3, AC005746.1, AC005901.1, ENSG00000266647, TBC1D3P2, AC080038.2, MARCHF10-AS1, ENSG00000264907, AC005828.5, ENSG00000264813, EEF1DP7, ENSG00000125695, GH2, ENSG00000259533, CSH1, CSHL1, GH1, PRR29, PRR29-AS1, ENSG00000265298, ENSG00000266820, ARHGAP27P1-BPTFP1-KPNA2P3,
MIR6080, MIR4315-2, RN7SL404P, ENSG00000266155, ENSG00000272346, ENSG00000280299, LINC02563, APOH, ENSG00000264630, AC005544.1, AC005544.2, CACNG1, RPL36AP48, AC007448.5, LOC124900398, RN7SL756P, ENSG00000279573, ENSG00000279880, RN7SL622P, LRRC37A16P, FAM20A, ABCA9, ENSG00000267184, ENSG00000228639, LINC01152,
LINC02097, ENSG00000288605, LOC105371887, ENSG00000266501, ENSG00000265469, VCF1, MTNAP1, CPSF4L, AC125421.1, AC125421.2, AC103809.1, GPR142, RNA5SP448, CD300LB, CD300C, ENSG00000236770, CD300H, CD300LD, AC064805.1, ENSG00000264659, CD300LF, FADS6, OTOP3, ENSG00000270993, AC022211.3,
ENSG00000265342, ERLN, RECQL5, SAP30BP, SAP30BP-AS1, AC087289.5, AC087289.4, EVPL, ENSG00000279382, MIR6868, QRICH2, RNU6-24P, SNORD1A, AC015802.1, LOC122455342, ENSG00000267084, ST6GALNAC1, LOC105274304, LINC02080, AC016168.1, ENSG00000262870, AC068594.1, AC111182.2, MIR4316, AC111170.1,
AC021683.6, ENSG00000267506, ENSG00000279572, AC021683.5, RNU1-80P, EIF5AP2, ENSG00000267624, RN7SL236P, LOC124900399, LOC100419624, RN7SL454P, DNAH17, SCAT1, ENSG00000267355, AC022966.1, CEP295NL, AC100788.1, AC233701.1, ENPP7, LINC01979, MIR1268B, CARD14, AC087741.1, ENSG00000280248, ENDOV,
RNF213-AS1, ENSG00000279273, ENSG00000262000, ENSG00000271340, RPTOR, ENSG00000289764, LOC101928855, AC127496.3, AC127496.6, AC127496.2, MIR1250, AC115099.1, ENSG00000279187, TMEM105, LINC03048, AC110285.2, ENSG00000289913, AC139530.3, MAFG-AS1, MYADML2, NOTUM, AC145207.7, AC129510.1, AC132872.3, ENSG00000280407,
CD7, ENSG00000278964, AC132938.1, ENSG00000279066, ENSG00000279744, ENSG00000262147, MIR4525, AC024361.3, AC068014.1, AC130371.1, AC130371.2, ENSG00000262898, ENSG00000279143, AP000919.4, ENSG00000177337, AKAIN1, ENSG00000285575, MIR3976HG, TMEM200C, LOC121725015, AP001021.3, LINC00668, PTPRM, ENSG00000266149, AP005271.1,
AP006219.1, LINC01254, AP001180.4, LINC01255, ENSG00000267773, MIR7153, AP001120.1, ENSG00000267480, PPIAP56, CIDEA, AP001198.2, AP002505.3, AP005131.2, AP005131.3, MIR4526, RNU6-120P, ENSG00000263748, AC015878.2, AC106037.2, AC103987.2, AC091588.1, ENSG00000283084, LINC02958, PSMA8, AQP4-AS1,
AC012588.1, AC021549.1, LRRC37A7P, ENSG00000289064, LOC100287539, CLUHP6, ENSG00000228835, KLHL14, ENSG00000280406, ZSCAN30, ZNF271P, AC011815.1, ENSG00000267583, AC090229.1, MIR187, LOC105372066, RMP24, ENSG00000278986, ENSG00000279678, ENSG00000279543, AC087683.2, KRT8P5, SIGLEC15, LOC100422497, ST8SIA5,
ST8SIA5-DT, ELOA2, RNA5SP456, ENSG00000278983, ENSG00000279629, LOC105372107, DYM-AS1, ENSG00000264971, LINC02837, SMUG1P1, LINC01630, WDR7-OT1, AC090340.1, AC027097.2, LOC105372143, AC105105.2, ENSG00000224367, GRP, AC010776.2, AC105094.2, CCDC102B, ENSG00000264845, LOC124904358, DIPK1C, ENSG00000278911,
AC103808.1, AC027575.2, ENSG00000278330, GALR1, LINC01029, LOC124904332, NFATC1, ENSG00000267287, ENSG00000267409, AC021594.1, AC021594.2, KCNG2, AC114341.1, RBFADN, AC139100.1, OR4G3P, ENSG00000282508, AC010641.1, CIMAP1D, AC004449.1, RPS2P52, MIR4745, CFD, ENSG00000290166, AC005330.1,
AC005329.2, AC005329.3, ENSG00000267317, RN7SL477P, LOC100288123, AC012615.5, CSNK1G2-AS1, ENSG00000279653, ENSG00000275468, ENSG00000267180, DOT1L-AS1, MIR4321, JSRP1, TMPRSS9, MIR7108, RNU6-993P, AC092068.3, AC006538.3, ENSG00000267063, ZNF556, ENSG00000267398, AC119403.1, TLE2, GNA15, S1PR4,
ENSG00000289471, LOC105372244, ENSG00000280103, ENSG00000279599, SMIM24, ENSG00000279590, ENSG00000266959, AC005954.2, RAX2, ENSG00000266989, RN7SL202P, ENSG00000289254, SNORD37, CREB3L3, TMIGD2, ENSG00000267938, AC007292.3, MIR4746, ENSG00000280239, AC011498.6, AC005339.1, DPP9-AS1, AC005594.1, ENSG00000267484, PLIN3,
MIR4747, LOC105372253, ZNRF4, ENSG00000233270, FUT6, FUT5, AC024592.1, CAPS, AC104532.2, RFX2-AS1, ACSBG2, AC011471.2, ENSG00000280394, ACER1, PSPN, MIR6885, SLC25A41, CRB3, AC010503.1, AC010503.2, ENSG00000269546, C3, AC008760.2, VAV1, ENSG00000269761,
ENSG00000283679, AC008878.4, CAMSAP3, MIR6792, PCP2, MCEMP1, ENSG00000269711, FCER2, ENSG00000288669, CLEC4M, EVI5L, AC010336.6, CCL25, CERS4, PRAM1, MYO1F, NFILZ, ACTL9, OR2Z1, AC008734.1, OR1M1, OR7D2, ENSG00000260112, ZNF426, ZNF426-DT,
RPS4XP22, AC008759.2, RDH8, AC020931.1, SNORD105, ICAM1, ENSG00000266978, ZGLP1, ENSG00000267303, ATG4D, RNU7-140P, AP1M2, MIR6793, AC011442.1, ENSG00000278643, ENSG00000279807, ANGPTL8, ENSG00000267174, AC011472.3, RGL3, MIR7974, RPL18AP13, CNN1, ZNF439, ZNF763,
ENSG00000257355, ZNF878, ZNF844, RNA5SP466, ENSG00000214189, ENSG00000290812, ZNF44, ZNF563, RPS29P23, ENSG00000230310, ENSG00000269693, ENSG00000269242, WDR83, AC010422.7, AC018761.4, SNORD41, MIR5684, MIR6794, KLF1, RPS6P25, FARSA-AS1, ENSG00000267417, AC005546.1, ENSG00000267512, CACNA1A,
RN7SL619P, NANOS3, PODNL1, DCAF15, RLN3, EEF1DP1, SMIM46, AC011509.3, AC011509.2, ENSG00000267147, AC008569.1, AC008569.2, CLEC17A, RN7SL337P, ADGRE2, OR7A5, TEKTL1, OR1I1, OR10B1P, MIR6795, RASAL3, PGLYRP2, CYP4F22, LOC100422106, ENSG00000269516,
ENSG00000290595, CYP4F8, CYP4F3, CYP4F12, OR10H2, AC004597.1, ENSG00000267594, OR10H5, OR10H1, CLEC4OP, ENSG00000291059, CYP4F36P, POLRMTP2, CYP4F11, LOC124900424, LINC00661, ENSG00000167459, ENSG00000267609, ENSG00000277766, AC008894.1, HSH2D, AC020911.1, ENSG00000289333, KLF2-DT, ENSG00000280332,
RPS2P51, AC020917.2, AC008764.3, AC020908.2, CPAMD8, AC020913.1, AC020913.3, AC020913.2, ENSG00000269095, USHBP1, DDA1, AC010463.2, PLVAP, AC010319.4, NXNL1, ENSG00000269035, AC010618.2, ENSG00000279300, AC008761.1, INSL3, JAK3, SNORA68, SLC5A5, KCNN1, RNA5SP468,
RPS18P13, IL12RB1, CIST1, IQCN, LRRC25, ENSG00000279262, ENSG00000268938, AC005387.2, ENSG00000268983, ENSG00000268193, HOMER3, ENSG00000269019, RNU6-1028P, HAPLN4, ENSG00000271499, AC011477.8, AC011477.9, ZNF93, ENSG00000268070, ZNF486, ENSG00000267383, ZNF626, ENSG00000269110, ENSG00000274503, MTDHP3,
MTDHP4, ZNF100, CCNYL6, BRI3BPP1, ZNF257, ZNF729, ZNF98, AC011516.1, AC011467.7, LINC01233, GOLGA2P9, ENSG00000271149, RN7SL860P, ENSG00000268823, ENSG00000268589, ZNF728, ZNF730, AC074135.1, ENSG00000269471, ZNF724, ENSG00000268148, LINC01224, RPSA2, ENSG00000233836, ZNF726,
RNA5-8SP4, ZNF254, AC092279.1, SLC25A1P5, AC093074.1, ERVE-5, AC005394.1, ENSG00000283403, LOC100420587, LINC00906, AC011524.2, LOC124904682, AC007786.2, AC007786.3, RN7SL340P, AC007786.4, VSTM2B, AC008798.3, ENSG00000288072, ENSG00000267760, AC008992.1, LINC01837, ENSG00000267779, RNA5SP472, SNORA68B,
RPS12P31, RN7SL789P, RN7SKP22, ENSG00000267725, GPATCH1, WDR88, AC008738.7, ENSG00000267714, SLC7A10, AC008738.3, AC008738.5, ENSG00000266899, AC010485.1, ENSG00000270849, ENSG00000257074, ENSG00000266953, RN7SL154P, ENSG00000239210, ENSG00000268751, AC008555.1, ENSG00000271666, ENSG00000267767, LINC02965, ENSG00000269037, LINC00904,
ZNF792, AC020907.4, HPN, HPN-AS1, ENSG00000285526, FXYD3, MIR6887, LGI4, ENSG00000221857, FXYD1, ENSG00000279619, FXYD7, FAM187B, LSR, AC002128.2, AC002128.1, MAG, CD22, MIR5196, LINC01531, ENSG00000283479, ENSG00000288731, ENSG00000289246, KRTDAP, DMKN,
ATP4A, ENSG00000291292, PMIS2, ETV2, UPK1A, TYMSP2, AC002398.2, AD000671.3, TEX14BP, PRODH2, NPHS1, HCST, ENSG00000267786, ENSG00000267113, ALKBH6, ENSG00000248101, LOC101927572, OVOL3, AD001527.1, ENSG00000267142, CTBP2P7, ZNF461, AC074138.1, ZNF345, ENSG00000291239,
ENSG00000275547, ENSG00000279936, ZNF793, ZNF793-AS1, AC022148.1, ENSG00000267319, WDR87BP, AC011465.1, RN7SL663P, SPINT2, ENSG00000267748, AC011479.4, KCNK6, PSMD8, AC005789.1, RASGRP4, AC067969.2, LOC124904710, MAP4K1-AS1, LGALS4, AC104534.1, RINL, FBXO27, PAK4, ENSG00000269172,
SYCN, IFNL3, ENSG00000213926, IFNL2, ENSG00000290031, RN7SL566P, ENSG00000291312, ENSG00000275395, CCNP, AC118344.1, HIPK4, SHKBP1, CYP2A6, CYP2G1P, CYP2A7P2, CYP2T3P, RN7SL718P, CYP2S1, AC011510.1, AC011462.4, ENSG00000255730, AC011462.3, AC011462.2, B3GNT8, ERICH4,
ENSG00000268034, ENSG00000269800, AC243960.1, ENSG00000291001, CEACAM4, CEACAM7, AC243967.3, MIR6797, CD79A, GRIK5, ENSG00000254887, MIR4323, AC010247.2, ENSG00000288671, MIR8077, CNFN, CEACAM1, CEACAMP1, ENSG00000231561, PSG3, PSG8, PSG10P, PSG1, PSG7, PSG11,
PSG2, AC005392.1, PSG5, PSG9, LINC03078, AC005392.3, TEX101, LYPD3, PHLDB3, ETHE1, L34079.2, ENSG00000268361, CADM4, AC006213.2, ENSG00000267191, ZNF221, ZNF230, ZNF230-DT, ZNF225, ZNF226, AC138470.2, ZNF233, ENSG00000267188, ZNF229, IGSF23,
MIR4531, CEACAM19, CEACAM16, ENSG00000252200, CEACAM16-AS1, ENSG00000288773, BCAM, ENSG00000280087, APOC2, AC005757.1, KLC3, MIR330, EML2-AS1, RN7SL836P, GIPR, MEIOSIN, ENSG00000268434, RSPH6A, ENSG00000269148, NANOS2, MIR769, ENSG00000268401, ENSG00000268879, LOC93429, ENSG00000269637,
IGFL1P2, AC007193.2, AC007193.1, ENSG00000291298, CCDC8, PNMA8C, AC011484.1, AC093503.2, GNG8, RN7SL364P, AC008635.1, C5AR1, C5AR2, AC073548.2, ENSG00000279861, RN7SL322P, EHD2, SNORD23, SELENOW, RPL23AP80, ENSG00000271150, TPRX1, CRX, BSPH1, CABP5,
AC011466.3, CARD8, CARD8-AS1, KCNJ14, SULT2B1, NTN5, FUT2, FUT1, FGF21, LOC105372432, PPP1R15A, NUCB1-AS1, AC026803.1, MIR6798, LHB, ENSG00000267019, ENSG00000267099, ENSG00000267335, CGB1, ENSG00000268669, CGB8, NTF4, HRC, ENSG00000269009, ENSG00000235555,
SLC6A16, CD37, ENSG00000268157, GFY, ENSG00000269469, COX6CP7, RCN3, PRRG2, NOSIP, AC011495.2, ADM5, TSKS, MIR6799, LOC105372435, MIR6800, MIR4750, MIR4751, LOC124904802, AC010624.2, ENSG00000287001, IZUMO2, MYH14, AC008655.1, MYBPC2, ENSG00000268518,
ENSG00000289950, AC008743.1, C19orf81, ENSG00000269565, GPR32, ACP4, TMEM277P, KLK1, KLK15, KLK3, KLK2, KLK4, ENSG00000269495, KLK5, ENSG00000279676, KLK6, AC011483.1, KLK8, KLK11, AC011473.3, KLK12, ENSG00000268581, SIGLEC9, ENSG00000267990, SIGLEC7,
ENSG00000267895, ENSG00000269681, SIGLEC17P, AC063977.6, ENSG00000269253, ENSG00000255441, SIGLEC10, ENSG00000268711, SIGLEC8, ENSG00000269580, ENSG00000269388, LINC01530, MIRLET7E, MIR99B, MIR125A, SPACA6-AS1, ZNF577, ZNF649-AS1, ZNF613, ZNF615, MIR6801, ZNF578, AC010332.3, ZNF611, ZNF28,
ZNF415, BIRC8, DPRX, CACNG8, CACNG6, TMC4, ENSG00000275210, LILRA4, TTYH1, AC245884.1, AC245884.9, CDC42EP5, KIR3DX1, GP6, AC010327.5, AC010327.7, TMEM86B, ENSG00000276570, MIR6802, MIR6803, ENSG00000268729, ENSG00000267706, GARIN5B, ENSG00000279063, SSC5D,
SBK2, SBK3, ZNF784, AC010525.1, LINC01864, ENSG00000242411, EDDM13, ZNF471, ZNF71, ZIM2-AS1, MIMT1, ZIM2, ZNF548, ENSG00000269533, ZNF211, ZNF586, ENSG00000268660, ENSG00000279611, A1BG, ENSG00000268049, ZNF132, ENSG00000269473, FAM110C, AC079779.1, LOC105373346,
ENSG00000233684, AC105393.2, AC105393.1, LOC100996637, LINC01874, AC092159.3, ENSG00000228799, AC113607.1, AC114808.1, AC114808.2, ENSG00000228613, AC093390.2, ENSG00000232057, ENSG00000289608, AC018685.3, LOC105373390, AC011995.1, AC019118.2, AC019118.1, ENSG00000224885, ENSG00000225234, LINC01304, ENSG00000229550, ENSG00000232835, LOC112268411,
ENSG00000232044, LINC01824, PIK3CDP1, CMPK2, LOC124905951, ENSG00000290050, ENSG00000235665, AC092617.1, ENSG00000225642, LOC105373411, AC093904.4, ENSG00000244310, LOC105373418, ENSG00000240960, AC010969.1, AC104794.3, AC104794.5, LOC124900536, LOC124906144, MIR4261, RN7SL66P, LOC124900530, AC092687.2, ATP6V1C2, AC092687.3,
AC092687.1, ENSG00000226961, ENSG00000230952, AC099344.2, LINC00570, RNA5SP84, GREB1, RNA5SP85, CDK8P1, NTSR2, AC012456.2, MIR4262, AC073062.1, ENSG00000231031, MYCN, MYCNOS, CYRIA, MSGN1, AC079148.1, LINC00954, MATN3, ENSG00000235411, SLC7A15P, AC012065.1, NDUFAF2P1,
AC012065.3, HS1BP3-IT1, AC012065.4, TDRD15, LOC107985792, AC012506.1, ENSG00000279526, AC009242.1, ATAD2B, MFSD2B, RNU6-370P, TP53I3, FAM228A, LOC105374328, AC008073.1, AC009228.1, AC012073.1, ENSG00000229593, LINC01381, MIR1301, ENSG00000187536, ENSG00000217643, ENSG00000218682, ENSG00000268412, ENSG00000214465,
OTOF, CIB4, AC015977.2, ENSG00000145835, MAPRE3-AS1, AC013472.3, PRR30, TCF23, ENSG00000236099, SLC30A3, DNAJC5G, TRIM54, GCKR, SUPT7L, SLC4A1AP, FAM133EP, ENSG00000227938, SNORD53B, PCARE, LOC101929386, ENSG00000235997, ENSG00000280154, ENSG00000278908, AC009301.1, RNA5SP90,
KRT18P52, ENSG00000242272, AL121655.1, RNU6-647P, ENSG00000289727, NLRC4, YIPF4, ENSG00000228262, MYADML, AC007378.1, QPCT, PIRAT1, AC009229.2, ENSG00000235009, RPLP0P6, LINC02613, ENSG00000235586, RNU6-198P, ENSG00000289003, LOC100419512, AC009413.2, RNU4-63P, RPS13P3, HAAO, ENSG00000288886,
LINC02590, AC010883.1, PLEKHH2, ABCG5, ABCG8, ENSG00000289272, ENSG00000226972, SLC3A1, ENSG00000278957, ENSG00000274520, AC017006.1, LINC01820, LINC02583, LOC124906002, ENSG00000284608, MCFD2-AS1, AC093732.2, STPG4, MIR559, MSH2-OT1, ENSG00000201010, GTF2A1L, ENSG00000214602, CRYGGP, CRTC1P1,
ENSG00000223897, TSPYL6, ENSG00000238018, RNU7-81P, ENSG00000290071, ENSG00000227799, AC012358.3, VRK2, AC068193.1, ENSG00000233891, AC007381.2, ENSG00000271134, ENSG00000271707, RNA5SP95, SANBR, ENSG00000271657, MIR5192, EHBP1-AS1, AC009501.3, ENSG00000279485, ENSG00000228305, AFTPH, ENSG00000260101, LINC02579, ENSG00000237979,
RN7SL635P, ENSG00000280257, MEIS1-AS2, ENSG00000224071, LOC101927661, AC017083.2, ENSG00000229462, ENSG00000214525, PROKR1, ARHGAP25, LINC01890, ENSG00000229948, AC092431.1, ENSG00000275381, ASPRV1, RN7SL470P, ENSG00000225392, TIA1, ENSG00000235035, FIGLA, LINC01143, ATP6V1B1, ANKRD53, OR7E91P, AC007878.1,
ENSG00000289327, AC012366.1, SFXN5, NOTO, ENSG00000204872, ACTG2, DGUOK-AS1, ENSG00000257800, AC073263.1, KRT18P26, SLC4A5, TAF13P2, NECAP1P2, ENSG00000264324, AC005041.4, M1AP, AC104135.1, ENSG00000230477, LOC124906195, AC005034.5, AC011754.1, LINC01815, ENSG00000182814, AC106874.1, DNAH6,
ENSG00000246575, ENSG00000270532, CAPG, VAMP5, SFTPB, GNLY, MIR6071, ENSG00000229498, AC012511.1, SNORD94, LOC124900517, RNU6-640P, CHMP3-AS1, CD8B, ENSG00000291013, CYTOR, ENSG00000284879, ENSG00000289429, RNU2-63P, LOC105374852, MIR4780, THNSL2, SPMIP9, MIR4436A, IGKV3-20,
LOC107985911, IGKV3D-20, OTOP1P1, LSP1P4, ENSG00000184303, KMT5AP2, AC027612.5, ENSG00000236969, AQP7B, LOC100133920, ENSG00000237383, GXYLT1P7, ENSG00000213355, ENSG00000232502, SOWAHCP5, ENSG00000233447, MAL, ENSG00000233850, AC103563.2, ENSG00000248821, ANKRD33BP1, AC008268.1, ASTL, LOC105373496, FER1L5,
MIR3127, SEMA4C, FAM178B, AC092636.1, RNA5SP101, GPAT2P2, FAHD2B, ENSG00000279791, ZAP70, ENSG00000235734, AC092675.1, CNGA3, LINC02611, NMS, LINC01849, AC092168.1, ENSG00000230140, ENSG00000281162, ENSG00000289167, IL1R2, IL36R, ENSG00000205716, SLC9A2, LOC100631243, ENSG00000256637,
LOC124908058, LINC01102, LINC01103, LOC124900520, ENSG00000234177, ENSG00000233639, POU3F3, AC018730.1, LINC01159, MRPS9-AS1, AC108058.1, LINC02946, ECRG4, ENSG00000229360, LINC01885, AC064869.1, SLC5A7, SULT1C4, GCC2, LIMS1-AS1, EDAR, MIR4265, AC011753.2, ENSG00000282033, MALL,
BUB1, LOC105373554, ACOXL, ENSG00000229118, AC068491.3, MIR4435-2HG, ENSG00000236555, AC012442.2, NT5DC4, LOC124907871, XIAPP3, IL36RN, IL1RN, PSD4, PAX8-AS1, MIR1302-3, RABL2A, RPL23AP7, ACRP1, AC110769.1, DPP10, DPP10-AS1, ENSG00000236255, HTR5BP, ENSG00000290590,
CCDC93, ENSG00000279227, RN7SL468P, SCTR, MTATP6P26, AC012363.1, ENSG00000289091, LINC01101, AC073257.2, AC073257.1, AC018866.1, LOC124907880, AC023347.1, ENSG00000290113, GYPC, TEX51, LOC105373604, PROC, MIR4783, ENSG00000272789, SAP130, ENSG00000229173, ENSG00000229758, RNA5SP103, ENSG00000227653,
AC012451.1, LINC01854, LINC01856, ENSG00000291116, SSBP3P6, LOC100422513, ENSG00000231147, ENSG00000231240, MED15P9, CCDC74B, ENSG00000227632, MED15P5, ENSG00000237722, TEKT4P3, KLF2P2, FAR2P2, POTEI, GPR148, ENSG00000248796, KLF2P4, RAB6D, AC073869.5, MED15P3, ENSG00000214077, ENSG00000232742,
ENSG00000224679, ENSG00000204434, LINC01087, NBEAP2, TOMM40P4, ENSG00000274353, AC103564.1, LOC100859919, AC093787.2, RNA5-8SP5, MIR663B, ENSG00000290902, AC097532.2, AC097532.3, GPR39, AC092623.1, MANEALP1, ENSG00000229104, AHCYP4, ENSG00000236440, KYNU, ENSG00000198526, AC018678.1, LOC124900532, ENSG00000223962,
ENSG00000224337, ENSG00000213201, AC018731.1, ENSG00000213197, PHB1P4, LOC107985953, AC013731.1, AC091488.1, PKP4-AS1, DAPL1, MIR6888, PLA2R1, LINC02478, LINC01806, ENSG00000225813, KRT18P46, DPP4, ENSG00000230918, ENSG00000237844, RN7SKP152, CTAGE14P, NOSTRIN, DHRS9, LRP2, LOC124900531,
ENSG00000231550, AC007405.4, ENSG00000288958, AC104088.3, ENSG00000232555, ENSG00000278924, ENSG00000230104, CBY1P1, AC016737.2, ENSG00000279884, EVX2, HOXD12, HOXD4, MIR10B, AC009336.1, ENSG00000226363, ENSG00000226273, RBM45, ENSG00000238082, ENSG00000213126, ZNF385B, MIR1258, AC009478.1, SCHLAP1, KRT18P29,
PDE1A, ENSG00000213120, FSIP2, ENSG00000226747, ENSG00000227227, ENSG00000224063, ENSG00000226553, ENSG00000213601, ENSG00000276828, RN7SKP179, AC006460.1, ENSG00000213946, ENSG00000235218, AC074290.2, AC064834.1, AHCYP5, ENSG00000203435, ANKRD44-AS1, ENSG00000230482, AC011997.1, BOLL, AC004464.1, ENSG00000287299, ENSG00000291279, BICD1P1,
RNU6-1206P, IMPDH1P10, STRADB, TRAK2, CATSPERT, MPP4, ENSG00000231124, AC069148.1, AC079354.3, ENSG00000226261, AC064836.2, RN7SL40P, RPL13AP12, MTCO1P54, ENSG00000240761, KRT8P15, KRT18P39, RNU6-474P, AC009965.1, LOC124907968, ENSG00000225216, ENSG00000227946, AC007383.3, ENSG00000237580, ENSG00000180105,
AC008269.1, AC007879.2, AC007879.4, CRYGEP, CRYGD, ENSG00000228380, ARPC1BP1, ENSG00000232799, AC016743.1, ENSG00000237194, LANCL1, PCED1CP, LOC102724849, AC073321.1, IGFBP5, MIR6809, ENSG00000229754, ENSG00000291236, ENSG00000224159, MIR6513, MIR6810, RPL19P5, CATIP, CATIP-AS2, SLC11A1,
VIL1, MIR9500, LOC124906119, ENSG00000224928, CRYBA2, CFAP65, SLC23A3, ENSG00000280537, AC068946.3, ENSG00000284820, STK16, RESP18, DES, AC053503.4, ENSG00000286143, ENSG00000227432, AC009955.3, MIR3132, LOC124908064, LOC105373888, ENSG00000231802, ENSG00000290000, MIR5702, SCYGR10, SCYGR5,
SCYGR6, SCYGR8, SPHKAP, ENSG00000203387, PID1, ENSG00000231534, SLC16A14, AC009950.1, SP110, ENSG00000289157, GCSIR, ENSG00000230385, ENSG00000235013, SPATA3, SPATA3-AS1, MIR4777, HIGD2AP1, SNORA75, AC017104.6, NMUR1, TEX44, AC104634.2, RN7SL499P, ENSG00000251485, ENSG00000275157,
ALPP, ECEL1P2, ALPG, ENSG00000204121, AC068134.2, DIS3L2P1, ECEL1, CHRND, RN7SL359P, SNORC, LOC101928881, NEU2, RN7SL32P, USP40, UGT1A10, ENSG00000248114, DNAJB3, ENSG00000178836, MROH2A, TRPM8, SPP2, ENSG00000237784, ENSG00000280744, ENSG00000278593, AC114814.1,
AGAP1-IT1, ASB18, ACKR3, AC084030.1, LOC93463, LOC105373953, MIR6811, RAB17, RAB17-DT, AC104667.1, RBM44, RNU6-1333P, ESPNL, ENSG00000279484, LINC02610, AC012485.1, ENSG00000202099, ENSG00000274346, ENSG00000234279, ENSG00000286160, LINC01940, ENSG00000286307, HDAC4-AS2, MIR2467, AC023787.2
